Gene set: protein K63-linked ubiquitination (GO:0070534)
Species: Danio rerio
Database: FishEnrichr library GO Biological Process 2018
Set type: genes annotated to a Gene Ontology biological process

Genes (12):
rnf8, hectd1, ube2na, rnf152, ube2v2, itchb, ube2nb, traf6, itcha, ube2v1, wwp2, rnf168
